# channel inhibitor activity (GO:0016248)

Organism: Mus musculus
Source: miEAA, GO Annotations indirect mature

microRNAs (43):
mmu-miR-466i-5p, mmu-miR-1199-5p, mmu-miR-466p-5p, mmu-miR-10b-5p, mmu-miR-804, mmu-miR-195a-5p, mmu-miR-10a-5p, mmu-miR-298-5p, mmu-miR-339-5p, mmu-miR-466k, mmu-miR-449a-5p, mmu-miR-495-3p, mmu-miR-1904, mmu-miR-3089-5p, mmu-miR-139-5p, mmu-miR-16-5p, mmu-miR-1187, mmu-miR-181a-5p, mmu-miR-3105-3p, mmu-miR-1934-5p, mmu-miR-503-5p, mmu-miR-15a-5p, mmu-miR-3082-5p, mmu-miR-3105-5p, mmu-miR-1195,
mmu-miR-497a-5p, mmu-miR-709, mmu-miR-3098-3p, mmu-miR-466a-5p, mmu-miR-706, mmu-miR-5135, mmu-miR-210-3p, mmu-miR-665-3p, mmu-miR-204-5p, mmu-miR-340-5p, mmu-miR-5108, mmu-miR-1192, mmu-miR-466d-5p, mmu-miR-466e-5p, mmu-miR-466l-5p, mmu-miR-429-3p, mmu-miR-34a-5p, mmu-miR-759
